GO term: regulation of developmental process
Species: Dictyostelium discoideum
Database: Gene Ontology annotations
Description: Any process that modulates the frequency, rate or extent of development, the biological process whose specific outcome is the progression of a multicellular organism over time from an initial condition (e.g. a zygote, or a young adult) to a later condition (e.g. a multicellular animal or an aged adult).
Identifier: GO:0050793
Parent terms: is a regulation of biological process
Regulates: regulates developmental process
Child terms with annotated genes: regulation of cell fate commitment (2); regulation of anatomical structure morphogenesis (32); regulation of sorocarp development (59); regulation of sporulation (7); regulation of cell differentiation (59); regulation of developmental growth (3); negative regulation of developmental process (18); positive regulation of developmental process (17); regulation of aggregation involved in sorocarp development (48); regulation of spore-bearing organ development (10); regulation of spore germination (2); regulation of multicellular organismal development (2)
Aspect: biological process
Evidence codes: IBA biological aspect of ancestor; IEA electronic annotation; IMP mutant phenotype

Genes annotated directly (6):
- amtC (ammonium transporter): acts upstream of or within, IMP PMID:14686953
- DDB_G0279405 (CAMKK family protein kinase): involved in, IEA
- pats1 (ROCO family protein kinase): involved in, IEA
- pten (3-phosphatidylinositol 3-phosphatase): involved in, IEA
- spkA-1 (ARK family protein kinase): acts upstream of or within, IMP PMID:14593072
- spkA-2 (ARK family protein kinase): acts upstream of or within, IMP PMID:14593072

Genes annotated directly: involved in, IBA (8):
gdt2, gdt7, gdt4, gdt8, gdt9, gdt5, gdt1, gdt6

Further genes annotated to more specific terms (161):
acaA, acgA, adrm1-1, adrm1-2, alrA, alxA, amtA, aprA, bzpF, calA, canA, cdk11, cdk5, cdk8, cf50-1, cf50-2, cf60, cln3, cmfA, cnbA, cpnA, CRTF, ctnA, culB, cycC,
DDB_G0268162, DDB_G0268210, DDB_G0273091, DDB_G0273201, DDB_G0273465, DDB_G0273485, DDB_G0273487, DDB_G0273491, DDB_G0273493, DDB_G0273495, DDB_G0273727, DDB_G0273809, DDB_G0277239, DDB_G0278585, DDB_G0279709, DDB_G0280089, DDB_G0280299, DDB_G0281891, DDB_G0282737, DDB_G0282815, DDB_G0283373, DDB_G0283453, DDB_G0283595, DDB_G0287153, DDB_G0288147,
DDB_G0288495, DDB_G0288547, DDB_G0289789, DDB_G0290617, DDB_G0290685, DDB_G0290959, DDB_G0292148, DDB_G0292966, DDB_G0295799, dhkB, dhkE, dhkL, dimA, dimB, dio3, dmtA, docA, dotA, dwwA, erkA, fbxA, frmB, fszB, gacW, gbfA,
gefA, gefB, gemA, gpaC, gpaE, gpaH, gpaI, grlE, gskA, gtaC, gtaG, gxcC, gxcKK, hbx4, hd, hspD, icmA-1, icmA-2, ifkA, lkb1, mhcA, midA, mkcA, ngap, pakA,
phg2, pikA, pikB, pinA, pkaC, pkaR, pks2, pldB, ppp4C, prmt1, psiA, pspA, ptpA1-1, ptpA1-2, pyk3, pyk4, qkgA-1, qkgA-2, rab8A, rab8B, rac1A, rac1B, rac1C, racA, racB,
racC, racD, racE, racF1, racF2, racG, racH, racI, racJ, racL, racM, racN, racO, racP, racQ, rapC, rasG, rblA, rcdK, rtoA, rzpA, sglA, smlA, snfA, srfA,
srfC, sslA1, stkA, svkA, tagA, tor, tsuA, vwkA, warA, yelA, zakA
